# phosphorylation-dependent protein binding (GO:0140031)

Organism: Homo sapiens
Source: miEAA, GO Annotations indirect mature

microRNAs (79):
hsa-let-7a-5p, hsa-let-7b-5p, hsa-let-7c-5p, hsa-let-7d-5p, hsa-let-7e-5p, hsa-let-7f-5p, hsa-let-7g-5p, hsa-let-7i-5p, hsa-miR-10b-3p, hsa-miR-122-5p, hsa-miR-1225-3p, hsa-miR-1304-3p, hsa-miR-143-5p, hsa-miR-186-5p, hsa-miR-187-5p, hsa-miR-205-5p, hsa-miR-211-3p, hsa-miR-221-3p, hsa-miR-222-3p, hsa-miR-3122, hsa-miR-3135b, hsa-miR-3148, hsa-miR-32-3p, hsa-miR-328-5p, hsa-miR-335-5p,
hsa-miR-3652, hsa-miR-3913-5p, hsa-miR-4270, hsa-miR-4278, hsa-miR-4330, hsa-miR-4430, hsa-miR-4441, hsa-miR-4447, hsa-miR-4458, hsa-miR-4472, hsa-miR-4500, hsa-miR-450a-1-3p, hsa-miR-4525, hsa-miR-4639-3p, hsa-miR-4643, hsa-miR-4649-3p, hsa-miR-466, hsa-miR-4668-5p, hsa-miR-4716-3p, hsa-miR-4731-3p, hsa-miR-4789-3p, hsa-miR-4801, hsa-miR-5010-5p, hsa-miR-504-3p, hsa-miR-520d-5p,
hsa-miR-524-5p, hsa-miR-548c-3p, hsa-miR-548v, hsa-miR-564, hsa-miR-5693, hsa-miR-5698, hsa-miR-6134, hsa-miR-625-5p, hsa-miR-628-5p, hsa-miR-647, hsa-miR-6499-3p, hsa-miR-6513-5p, hsa-miR-6731-5p, hsa-miR-6732-5p, hsa-miR-6754-5p, hsa-miR-6760-5p, hsa-miR-6794-3p, hsa-miR-6794-5p, hsa-miR-6795-5p, hsa-miR-6805-5p, hsa-miR-6885-5p, hsa-miR-6887-5p, hsa-miR-7109-5p, hsa-miR-7156-3p, hsa-miR-8085,
hsa-miR-877-3p, hsa-miR-891a-3p, hsa-miR-92a-2-5p, hsa-miR-98-5p
